Kinase: ATM (ATM serine/threonine kinase)
Organism: Homo sapiens
Source: KEA3, prePPI library
Content: binding partners predicted by PrePPI

Interacting proteins (3305):
CREBBP, BMP5, SCARA5, JAG2, YWHAQ, THBD, BLOC1S6, ARHGEF10, ELAVL4, IRF4, RPL22, SLTM, C19orf47, GDF11, CWC27, ESPN, RRM2B, AFDN, SSTR3, SOX7, WRN, OSTM1, HOOK3, FAIM, TOP2B,
DNAJC24, TWNK, RNASE6, MSGN1, TNS4, EPHB2, MAN2A1, MAPK8IP2, DBN1, SWAP70, ANAPC4, NOX5, HNRNPUL1, RBMY1F, VCAN, CSTF2, PGF, SKA1, RNF157, CELSR2, SH3GL2, SNRNP25, TDRD3, SNRPD2, STAC3,
TBC1D2B, BCL11A, RNF40, EMSY, NCBP1, TSPY1, RASA3, ENDOG, CCNG2, PRPF31, TP53BP1, MCM9, NDRG3, F7, USP45, GPR55, DMXL2, SHD, GTF2H3, DEPDC5, RALA, TGFB3, RB1, SRCIN1, BID,
GRK2, ERBB2, ANKRD26, CSF2, SP100, BIN2, HINFP, EP400, TSC1, STK35, UPF2, DDB1, MUS81, PCDH9, STMN3, PTPA, SH2B2, FSD1, CYTIP, ZBTB32, SPTBN5, GIMAP5, DNER, MERTK, MTX3,
SYNJ2BP, LOXL2, CUL3, FERMT1, PABPC1, APOA5, DNAI4, NECTIN2, PDCD5, DYRK2, BMPR1B, HMGB3, LMX1B, SEPTIN7, PLXNA2, LHCGR, UBE2I, PNP, GML, URI1, PRKCZ, SFRP2, BABAM1, MLH1, HECTD1,
CHD2, BRD1, MASP2, GP1BA, CDK13, SP4, BIN1, SDR16C5, IFNK, CRISPLD1, SOHLH1, MID1, SH2D6, MAPKAPK2, TRMT11, CD40, TNFSF10, CAMK1G, CBLL1, SOX5, DAXX, PDCD4, FBXW7, R3HCC1L, TAB2,
LCAT, DOC2B, TSHR, TNFAIP2, GTPBP10, PRKCH, CHST8, TRPM8, MSH5, ARX, LMTK3, ITIH1, FGR, KLRK1, KHDRBS3, TMSB4X, CX3CL1, RAG2, PITX2, SIPA1L1, LPAR1, SNTB2, SH2D1A, JARID2, PRPF19,
HOXD1, HSPBAP1, MAP2, SMG6, FEM1B, PRKCA, PLK2, OGT, RUVBL2, PASK, BANK1, HOXA7, SYNJ1, OTUD6B, ARHGEF38, SCAF11, PPP2R1A, SH3BP2, FAM120C, PPP1R3E, SFN, ITGAV, NR2C1, PLEKHA1, PARP2,
HOXA3, ANKRD44, COL15A1, SPTBN1, CIT, BMP4, WWOX, APBA2, TSEN54, ING3, AGO3, DIABLO, LSM2, TEAD4, STAT3, LCK, ANKRD49, PARP16, PGAP1, MAFG, DCAF12, SMC5, IL13RA1, PCMTD1, TRADD,
ZNF638, H2AJ, TRIM22, SHROOM2, HDAC5, NOLC1, AFP, PRMT5, UNC119, DAZ4, ANG, MPHOSPH8, SMG5, FARP2, GRAP2, SORBS3, ESX1, TEAD1, MED1, SMG9, ZEB2, FOXA2, SKAP2, BARD1, HIPK4,
NFE2L2, BTK, WDR4, TECTB, NCK1, TNFSF13, MCM4, DBH, LSM6, TTC17, PIGG, CDC7, LIMK2, HMGXB4, TRIM21, FN1, ARHGAP19, JAK1, OPA1, CIDEC, UTP15, RNF216, PYM1, OSGIN1, ZNF821,
CDON, UBE3C, PSMD4, PPIH, CC2D1B, WBP2NL, AMHR2, RIPK3, CNN2, SH3YL1, LSM5, NKX2-1, PLEKHH2, IRAK4, PALB2, MARF1, TRIM37, MCL1, SON, REC8, MAPKAPK5, FOXO4, PSMC3IP, ZFPM2, ANKRD50,
AP3B1, ATMIN, GINS4, SUB1, CHD9, TPD52, MESP2, CENPC, RAD51, PSMA2, BSDC1, RNF180, AMFR, HOPX, RINT1, CHD1L, NFKBIA, TRIM15, CHEK1, RRM1, MLKL, LIFR, ZNF3, MAP4K2, NUP37,
TSNAX, SNX2, CSF1, NUDC, TGS1, SUN2, RBPMS, CDC27, AVP, HERC2, ATP7A, MCM5, THBS1, L3MBTL3, PRELP, PXDNL, HOXB5, GRID2, CDC14B, TNK1, MAPKBP1, FOXA1, DNAJA1, FGFR2, TP53,
HTR6, MICB, MAP3K20, CERT1, CDC16, PIWIL4, LYST, C5AR1, NUDT21, GLI3, MTA3, CDK8, BAD, IKZF1, FOXP2, AFAP1L2, ERCC6L2, CCR4, MYPN, CRK, SLC25A38, INVS, SNRK, STK40, DMBX1,
STN1, KLF10, DGKH, GTF2H2, ESR2, IL1B, TRIM24, ATG10, PWWP3A, TBX19, TLR7, BTLA, TESK2, ZEB1, CAMK1D, SPIN2B, NABP1, PES1, PTPN11, PPP2CB, RNF144A, HTRA2, SNCAIP, PRLR, OLR1,
UNC5C, FRMPD2, WDR6, NME6, WDTC1, SYCP2, TTBK2, PAK5, CCNE2, AMBRA1, CD3G, DEDD2, INSL3, RNF169, SLBP, HOXB8, HACD3, SOCS2, PPARA, MAP1LC3A, IL1A, NUMBL, NKX6-1, ITGA2, STAG2,
GNB4, IGBP1, FGD4, AGFG1, PRRC1, PPIL3, PIM3, CPEB1, KCNK3, PIAS1, OGA, CIDEA, AURKAIP1, ITSN2, DIAPH2, SETDB2, DDX1, RBM47, BHLHE41, PRPF18, SH3RF1, PIK3R1, MNS1, CDC25B, TDRD6,
NEIL2, NTN1, U2AF2, UNCX, EPS8L3, PRG3, NAPB, PROX1, HTR2A, SRSF8, PHF1, SNX15, LATS2, MAFB, CLSPN, EPB41, GTF2H4, TP73, TTF1, NR1H3, MPHOSPH9, CABLES2, NCF1, CARD8, ZBTB1,
HIPK2, IL7R, KAT2A, EXOSC4, GEMIN7, MEN1, PMS2, INTS6L, QKI, SPC24, WFS1, COMP, PCBP1, EDA2R, TUT4, CHD7, IL1R1, HMX2, HOXC10, IGFBP3, ISG20, RNF144B, TTK, PLXNA3, IKZF2,
ARHGEF6, IGF1, RASA1, MORC3, ARHGAP22, CHRNB2, STAC, GOPC, CD7, MCTS1, SNX6, SSH2, DTX3L, ADRB1, PCSK6, CBFA2T3, RNF20, PNPLA6, UBD, LZIC, L1CAM, LEPR, SREK1, UBR2, NRAS,
SRSF6, PLEKHF2, TIE1, ARFIP1, GHRHR, PPP2R5C, RPA1, HMOX1, PLCG2, PIGM, SLC30A1, AHSA2P, NEK1, ERCC4, GDF10, ARMCX3, MAPK1, TRIM56, XRCC2, APBA3, GINS1, BRD4, SMAD9, SPTAN1, IGFBP7,
RNF38, RDH10, DYRK1A, HLA-DPB1, CCNE1, SIRT1, BUB1, TCF7, ARPC1B, TIMP1, YTHDC1, MAPK12, EPS8L1, RAB23, ATXN3, BBX, ESRP2, MAPK8IP3, GON4L, NLK, FOXF1, NHLRC2, ARHGAP33, CD3E, TNNI3,
CX3CR1, TRAF4, PRAM1, RNF7, TULP3, SF3B4, TOP1, RAG1, TNFRSF19, YBX2, RB1CC1, ZIC1, PPP1R12A, CCNO, FANCL, HUS1, CD226, HVCN1, IKBIP, DUSP6, EHD4, MAPRE1, TRPV2, SPIN1, SH3RF2,
NEK6, TBL1X, CABIN1, ARL6, YOD1, C1QA, MMP14, RHOA, MIXL1, TMF1, MYCBP2, ZHX2, DCLRE1C, STK36, ABI2, STX1A, RBFOX1, SH3GLB1, CLK4, BCL6, TRIB1, ZMIZ1, TMEM67, MAP3K10, PEAK1,
STX3, LDLR, TNK2, PRKCE, BLTP1, UBE2D2, WDR70, RXRB, PARP1, C1RL, CSNK1A1, CSRP3, ITGAL, RAP1A, RXRA, PPIE, AKAP4, ZP3, SAMD9, CCNY, PTBP3, MAPK14, BTBD7, ZFP36L2, CDK17,
PIGV, INPPL1, PTPRK, ING4, DNMT3B, ANKZF1, PTPN1, SSRP1, ZBTB17, HESX1, PTPRF, DNTT, MORC1, DZANK1, FSHB, STRBP, RBM23, LAMTOR5, EPHA8, MAPK4, TAF9B, RHOB, TNFSF4, TRIP13, PNN,
RBM17, ZP1, DCP2, AXIN1, RLIM, GJA5, PELI1, LRRC8A, SOX8, PCBP3, CTDSPL2, IL24, EXO1, INO80, IL5, MSX1, BCOR, PPFIBP2, PMS1, PLEKHB1, TTI2, FBN1, VPS54, NUF2, SRPK2,
TEX15, NMNAT1, MOB1B, GNAO1, NOG, NIBAN1, AHI1, NETO1, PTPN13, ST8SIA1, NCAN, ALMS1, NREP, MRTFB, TBP, FGF10, COL1A1, RPS6KA6, PRL, GHR, ASTE1, PTAR1, TPR, TRIM36, SOCS6,
CBLB, HECTD3, SNX14, CAPZA2, KDR, ADAMTS13, NPM1, PTK2B, ZCRB1, FRMD4A, SLA2, HRG, NOTCH3, IL21R, PHAX, BAG1, NIPBL, PDGFB, GLI2, NRP2, MARK2, TGFB2, RBM25, MBIP, JUN,
CENPT, RAD21L1, CREB1, SEC24B, MBD4, CPSF7, AEN, MYOF, TEX9, APBB1, ONECUT1, CCNG1, APLF, PRKDC, DLG1, CRADD, SCRIB, E2F2, TENT4B, TRAF2, CUL9, AGGF1, DNAJA4, TXNDC2, SEH1L,
VRK1, BAG6, MBNL2, HNRNPK, CHD4, DISP1, BAZ2A, WDR11, BCAS3, KIF20B, AANAT, SPC25, UBA6, POLH, DYNLT3, KLF5, POU2F3, MAP1B, TBX18, USF1, NRG2, GAK, FSBP, AXIN2, FANCM,
SQSTM1, BMX, SORBS1, CXXC5, YWHAE, CHD1, CEP76, SLX4, RBCK1, SIRPG, GNAT1, DSCAML1, FGF1, SNX17, GRN, TBX6, EGFR, UPF1, NOTCH4, SBF2, SMAD4, MAP3K1, LTB, SPIN3, NEK11,
RUNX1, AMH, SPOPL, U2SURP, GIMAP1, NECTIN3, CAMK2G, TNFSF14, ZAP70, USH1G, CD27, FANCG, AATF, SNX29, ERN2, BNIP3, PARN, MAP2K5, RBM10, RNF8, RBM22, GFER, ZCWPW1, ALG13, DYNC1LI2,
DDI2, TCEA1, LARP4B, UTRN, BAG5, DCX, PCSK5, DAB1, NMT2, CXCR6, TRPM7, RNMT, SLA, KLHDC3, ASB3, USF2, NOD2, ADAM23, BNIP2, PNPT1, STK31, TCL1A, MAPK8IP1, BIRC7, ABCA4,
AIDA, CNTN6, PICALM, PDCD6IP, CSF3, ERVK-7, MEIOB, PYGO2, MSH3, SESN1, TCF7L2, HOXA1, GAS7, INTS14, THUMPD1, NBR1, XRCC4, NRG1, POLK, AKAP10, CCNB2, GAB2, RBM28, DZIP1, SNX19,
PRDM9, ATP6V0D1, LRRK1, RABGGTA, FBXO7, SF3A1, DOCK10, SYCE2, CDT1, MIER1, CELF3, APOA1, RPA4, CDK6, FAM120B, CEP63, TEP1, RBL2, ACAP2, TBL1XR1, USH1C, HNRNPU, CDKL5, ODR4, BMPR2,
GDF9, TAL1, SGK1, ANLN, CAMKK1, FIS1, ATG5, RABGAP1, IL10, ATG4B, CSNK1G3, DLK1, RET, MORC2, TICRR, SMC1A, MLH3, SRSF3, CD81, NUMB, ERG, CASC3, MCPH1, SOX30, ARHGAP35,
ASAP1, IFNLR1, RHOQ, TIGIT, TJP1, SRSF1, KAT6B, PIGK, LRRC37A2, PCM1, PHLPP2, CD19, VWA3A, HES7, CISH, PXK, ZWILCH, ECSIT, WAS, RAB5B, CLEC4M, ZNF443, TEX14, TEK, PDCD10,
TSSK1B, USP16, ARID1B, LIF, CD8B, NPM2, ELP1, PIGL, UCHL3, RNASE2, PLPP3, NMT1, RAD52, AIFM1, CUL2, NTRK3, SMC3, RAB28, ZMYND11, KDM7A, APLP1, GIPC1, NAIP, PARP8, CLOCK,
GFRAL, TRIM38, TREML1, TNFRSF1B, OPHN1, XRCC6, NPY5R, IKBKG, SPTB, WDR77, SLCO4C1, XRCC3, OTUD3, MOG, SBK1, ARHGAP4, ARPC5, TERF2, STAB2, CTCF, ITGA6, CEP78, ULK1, ESYT1, SOX1,
SMARCA1, REV3L, FANCA, CXCR2, EVI5, RBM27, FOXC2, RBL1, ULBP3, AUH, POLR3C, SH2B3, DRP2, CD99L2, ZRANB2, RCAN2, ARAF, PITX1, CDKN1A, ERCC8, PHACTR1, MYC, OSM, LMO4, ORC6,
HTATSF1, LEP, BCL2L2, CNTF, HOXA6, GINS2, HOXD12, PPIG, RSF1, BSG, PSMB4, MIA3, VDR, GRK5, CTIF, SPPL3, NR2E1, MBD5, UBE2D3, PPP2CA, PDPK1, POU4F3, GPR183, FGF3, ITGB4,
NOBOX, DMPK, WDPCP, SMARCB1, RBBP7, BPTF, GRK1, PRAME, VWF, PROP1, STRADA, FBXL4, S100B, GTF3C3, CPB2, GCGR, GRM6, CABP4, APOM, CLEC2D, NAT2, PPP6C, TPT1, UBXN7, CDC20,
TRPM1, YBX1, USP44, SPAG16, WWC3, RNASE3, RBM44, PHF21A, DND1, MTOR, PEBP1, CASP2, DDX39B, PIK3CB, CHM, FBLIM1, SNRPB2, EIF4EBP1, AP2B1, IL17C, SOS2, BMPR1A, ALB, DTL, OSMR,
CNKSR3, CDC23, SIX4, CAMKK2, PIK3CA, APOB, HCLS1, NEK3, ATM, NMI, SMAD3, IRAK1, DOK7, CEP72, JRKL, VPS4B, PTPN6, NTRK1, EIF5B, ELF1, DNMT3A, IFNL1, KIAA1217, SRMS, C1QC,
RIPK2, NCR3, CD2, RANBP2, WDR7, DCLK2, CRNKL1, KRAS, FOXO1, NUDT13, LRP6, HBP1, TRPC3, PAX4, DEK, TAPBPL, TNFSF11, DLX6, BRWD1, UBE2G2, SKIC3, DEF6, ARHGEF9, PRDX3, DEPTOR,
TEAD3, NEK7, TREX1, ARF4, PEX2, UBP1, CDK5, OXSR1, AGFG2, TRRAP, SF3B1, WBP4, MAP3K4, PIK3R2, APOL6, BIRC5, SMARCAD1, KIT, PEA15, ZSCAN2, UGGT1, SREBF1, FRMD7, PPP1CB, ACTR2,
DYNLT1, TRIM4, TNFSF8, DAPK3, LTBR, CXADR, CDK7, LGI1, FNDC3A, TFCP2L1, SOS1, DHX38, LY6D, OR7C1, C8G, SHB, VWA5B1, DYNLL1, AAMP, APPL2, STAT1, RBM5, DOCK1, TYK2, TNFSF15,
EPHA1, METTL2B, EYA1, NUAK1, SMC6, LMTK1, CLK3, GTPBP4, BCLAF1, SAC3D1, SP3, CDC6, NGF, RMI1, JAK3, CENPE, FBXO6, FYRD1, CFLAR, PRKACA, CHST11, GNA12, PRNP, ATXN1, OGG1,
PAK1, PBK, INHBB, POFUT1, GPX1, NEDD4, RIPK4, SIRT7, MAP2K4, PAK2, N4BP2, UNC13B, FZR1, CDK10, SNX1, FBXO43, NRCAM, BNIPL, MAP3K21, STK3, RREB1, SPATA4, ROCK2, USP33, ATF2,
HDAC9, RBBP6, STK17B, MAGED1, PSMD12, SOX18, TRIM13, EEF1E1, NME8, DST, ITGB1, NR2E3, RBM15, DDR2, RAD23A, CENPV, PAX7, MAP2K7, AKT1, ARHGEF18, EIF2AK1, IL4R, VRK3, TNFRSF10D, MTRF1,
CELF6, PLA2G10, HTR2B, ACVR2B, ZDHHC13, INHBA, RPS3, CEBPG, LMNB2, KAT2B, EPHA7, ADAMTSL3, CCNF, GJC1, FBXW2, CDKN1B, DAZ3, TCF3, ADGRG2, CDH1, FANCD2, IL2, WDHD1, BMP7, CASP8AP2,
GIMAP2, EPHA2, RNGTT, DLC1, DDB2, PRMT6, GFI1B, ERCC5, RAP2A, INHA, ADAM17, CCND2, TAOK3, CD8A, UBL7, MAGEC2, RFX3, TOPBP1, TRIOBP, SNU13, ZNF518A, DPF1, TGFB1, TSEN34, TTBK1,
CD24, ANGPT2, ULK2, THEMIS, TNFRSF4, ATG7, PAPOLA, EIF2AK3, TSPAN8, OTX2, PACSIN2, MAN2B1, FARP1, PML, IL31RA, SRSF5, CDX2, LHX8, HIF1A, IL11RA, TRAF6, NPAT, THAP9, NSMCE1, LRCH1,
RIN2, GJA3, RPS6KA3, FGF2, LMTK2, ELF4, TLR10, SCAF4, MAT2A, NUB1, ZMYM2, ANAPC2, TIAM2, MRPS9, ADNP, BAZ1A, CTSV, ITGB1BP1, CLP1, ZZEF1, WT1, CASP3, PIWIL1, AGO4, BTD,
KAT5, TMOD2, MIB1, CATSPER1, HMX3, SYK, PARG, LUC7L3, SGMS1, CASP8, RNF135, NECTIN1, MDGA1, SGSM3, DCTN1, ZFYVE26, BANF1, DCAF8, GAB3, ARID5B, STON1, TNFRSF10A, AP3M2, RNF103, ARHGAP17,
TNKS2, MTRR, VAMP7, NUDT2, PSMD11, SOCS3, SRSF10, IL3, CDC5L, ADD1, CAPG, TLK1, PRKN, SMG8, PIGB, NTF4, SOCS1, ANKS1B, SH3KBP1, HIP1, PNKP, HERC5, RBMY1B, HSPA8, SFPQ,
BCAN, PIF1, SRPK1, RBM4, LHX5, CD86, WNT9A, NEIL1, FECH, AR, EPOR, PLEK, AK9, WNT3A, THUMPD2, IL4, RIT2, STK11, SIGIRR, AMIGO2, NDRG1, RAD50, DMWD, ELL3, PLEKHO1,
TUT7, POLI, RNH1, AQP1, LRSAM1, SH2D2A, FCRL4, SFRP1, EXOC8, ATR, CXCR5, RPS6KA2, FUS, MAPK9, CDK1, CD2AP, KAT14, ELF2, PPP1CC, PTGER3, MAD2L1, CASP10, DAPP1, CEP120, DHX35,
WDR73, CELF1, GFPT1, ZFP42, PIK3R4, CSF1R, OSR2, SNRNP40, CEP170, RORA, AVPR1B, MAST4, INPP4A, RASGRF2, HOXD10, UHMK1, PDS5A, CLNS1A, PAXIP1, JAG1, IL20RB, PNO1, RDX, MAST1, HOXD13,
ABLIM1, ZMYND8, OTX1, PHLDA3, RECQL4, MAP3K13, PCDH8, SFRP4, EEF1D, AGAP7P, UBE2V2, GULP1, KBTBD3, LSR, TSSK6, EMX1, EPHB1, PROK2, PAK6, ACIN1, CPSF6, EXOSC10, ROR2, EIF5AL1, ARAP1,
BTG4, SPOP, CSDC2, CELF5, RBBP8, USP6NL, CSNK1E, ADAMTSL4, DSCAM, PGGT1B, CPSF2, REPIN1, SKP2, ETNK1, ZNF655, DUSP1, PLCG1, ADD2, NDUFA8, GTF2H2C, CHAF1B, TFAM, ATG12, CALCOCO1, ARHGEF12,
AAK1, TSPAN12, TTC5, TAX1BP1, LIN28A, TERF2IP, HOXC5, CHMP1A, AP2A2, RDM1, PTPRC, FRK, PTCD2, USP19, UBTD2, FYB2, WEE2, RBMY1D, CTNNB1, POU2F1, HSPA1L, NONO, RWDD3, NLRP12, BRD8,
STAG3, PPP5C, DOK4, SOX6, IRF8, NHLRC3, CD70, MAP4K3, AKTIP, PDLIM4, CCL26, SATB2, TRIM16, RABL3, MAP4K5, SKIL, DOK6, ARF6, RARA, IL13, ARHGEF1, KRIT1, ABLIM2, BMI1, ZNF473,
LRP1, SCEL, NPHP1, EMC2, ZW10, UBE2L3, NF1, RIMBP2, RNASEH1, APOL3, SHBG, UBE2G1, EYA3, RAF1, LRRCC1, TSSK3, UVRAG, PLEKHH1, FGFRL1, FGF9, IL26, SHF, MDC1, CAPZB, TNFSF18,
MADCAM1, MAP3K2, RIOK1, BRSK1, GRK3, WNT4, SRC, ROBO4, GREM1, NXF3, RNF34, VCAM1, KDM5D, CDK14, SMN1, MAD1L1, FBXL12, FAF1, DOCK8, PSKH2, HOXA2, PLK1, ZNF160, NOS1AP, SAMD4B,
PRKCI, SIX2, FOXO3, FADS1, NUP43, TNC, RTKN, CWC22, DNAAF9, EED, ELL, GIMAP6, ADCY7, ZC3H7A, PRDX2, RBM14, XPA, INSR, ELK3, TRIM27, FSTL3, EPHA4, PCDH18, PDGFRA, EPS15,
SH3BGRL, IRAK2, DDX5, BAX, ATF7IP, TNFSF13B, HNRNPA3, LMX1A, RGL2, FLT1, TDRD7, DDX19B, RPH3A, RNF19A, CUL4A, KLF4, PTEN, ABRAXAS1, HRAS, RNF168, CAD, ARHGEF16, TAF4, NBAS, SNW1,
P3H2, SRSF11, MALT1, GNAT2, CTLA4, NANOS3, CLIC4, GATA2, HSPA2, ZFP36L1, LIPE, CATSPER2, HFE, IKBKE, ITGA4, XPC, RNF17, HIPK1, NAV1, CORO1A, LAX1, SETD2, SPIN2A, ARID2, STX17,
APOE, NCF4, DHX40, RPGRIP1L, TNKS, PARP11, CTNNBIP1, HOXD4, WDR89, SNX13, GAB1, BFAR, CNKSR2, MR1, CLIP1, SH3GL3, YWHAB, DCAF1, EIF2AK2, SCUBE1, GRSF1, CDK9, PPP1R3C, GNA11, RASA2,
TRIM66, HP1BP3, SUGP1, HOXB6, SF1, TLR3, KMT2E, CC2D1A, AP5M1, PEMT, DIRAS3, REPS1, ALPK2, ATRX, TPRKB, VIL1, SH2D3A, ARR3, TRPM6, EXOC1, MACROH2A1, CLEC7A, FUBP1, LRIG1, APAF1,
SBDS, CD74, MND1, LRRC37B, RAC1, ANGEL2, NR1H2, UBE4B, ITGB3, CXCR4, MYH9, COL4A3, DOCK6, CCNT1, NR4A2, USP11, BARX1, ZER1, SCN2B, BMP10, SVIL, MMP19, DLL3, CD274, CDC42BPB,
NCOR1, ARHGEF2, DNA2, ZDHHC17, DLX2, CAMSAP3, FAM135A, TMSB4Y, ICOSLG, EIF4E, DLX1, C2CD5, MIF, TAOK2, CTCFL, RUNX3, IL6R, IGFBP4, SOD2, KALRN, ZIC5, CD37, IL2RA, SMPD1, CD1D,
IGF2, TBX5, TNIK, ANGEL1, NFATC1, LIG4, MEOX2, DDR1, FCER2, NR4A3, PTS, RSPH1, RFC5, RAD17, PDGFRB, GIMAP4, SPTA1, SOCS5, SPIB, HLX, SLK, DVL1P1, GRIK2, CEP162, FLT3,
EPHB4, BARHL1, EPHB3, SMAD5, NF2, SET, UNC13D, RPS6KB1, LRRC4C, CFAP70, BUB3, CDC25C, MTREX, PAFAH1B1, VEGFB, PLEKHM3, BCL2L1, TSPY2, FOXM1, PPWD1, ARHGAP6, ARID4A, NRIP1, TCF15, TRAF5,
TFAP4, CUL4B, ANKIB1, UBR1, ADCY10, RUVBL1, ANAPC7, MAP3K3, MAP3K7, ERBB4, DOCK7, CRIPTO, GH1, ALKBH8, UBR5, SYNJ2, IL12RB1, RPRD2, AGAP5, MINK1, MTBP, BBS4, ESR1, CUL7, CHFR,
TNRC6A, BORA, CACNB3, CRKL, PAPOLG, VSX1, MAP2K6, IRAK3, CDC42BPG, PRDM16, STK38L, IRS1, GRB2, HEPACAM, E2F1, CYP26B1, ASF1B, GNL1, PIGQ, TDP1, PPARG, SMYD4, KMT2C, SNRPD1, DYRK3,
UBOX5, CDK12, STRAP, CAPN10, BAG3, RAB2B, ELAVL1, TOX, POTEM, SIRAL2, BAG4, RTTN, ERVK-11, ARIH2, CD6, SMG7, ACD, JAK2, NABP2, BMP6, DOK5, TNS3, SRRM1, MDM2, ZIC3,
SDE2, CLIC5, THOC1, HGS, HSP90AA1, AHSG, TERF1, RUFY3, HNF1B, NR4A1, KNTC1, MCM7, PSEN2, MICA, DCAF13, HDAC7, ADGRV1, XRRA1, NOTO, CDK5RAP2, SESN3, YWHAH, FRS2, ETV5, IRF1,
CD40LG, APBB3, GGNBP1, TTI1, WDR75, ESRRA, TRIP12, ABL1, KAT6A, FCHO2, RIPK1, CAMP, PPP1R9A, SKI, IFNAR1, TAF7, UTP14C, NANOG, CD3D, RFC3, CDKL2, PLAGL1, DGKZ, SYCP1, SP1,
SETDB1, FCMR, DHX16, RAD54L2, DROSHA, AGAP6, PIK3AP1, GCM1, INTS13, WRAP53, AP3B2, UBXN2A, DCP1B, PAFAH2, TSEN2, ATAD5, DICER1, PCYT1B, TEC, SPAG4, DAZ2, ABI1, AHSP, CPSF3, IWS1,
ESPL1, IL27RA, FBXW4, FLT4, HOXB2, GLI1, BMAL1, PRKAA1, MYLK2, POMK, PPIL1, TNXB, C4BPB, VHL, P2RY12, WDR33, IL7, CD36, TRAPPC12, XRN1, NRBP2, RFC4, PBRM1, PLEKHA2, ANAPC10,
ULK4, RPRD1A, TLR6, TP53INP1, VAV2, GRAP, H1-7, SIAH1, WWC1, MINDY3, CCL5, FGF18, RAD1, UPF3A, NBN, OTP, DEDD, HSPB1, B2M, TUT1, GAREM1, GRB14, RBM8A, VEGFA, ATG16L1,
WNT16, TRIB2, CDC25A, MYLIP, KAT7, STK26, MARK3, CD80, HDAC6, PDGFD, GPR65, MAP3K19, LPIN1, SHC1, ASNS, SH2D5, BRD2, ACTL6B, NCAPG, HLA-DOA, NXPE3, TNFRSF9, NTF3, SASH1, ITGA7,
MAPK8, AP3M1, RASSF4, PPP1R8, AVIL, DUOX1, MSX2, PSME1, VSIG4, UTP6, TELO2, PAN3, PLPP1, CKS2, HOXB1, SHH, KLF1, POU5F1, TXNL4B, TSHZ1, RNF5, CRYAB, TNFRSF25, CIZ1, TIAL1,
SYCE1, UBFD1, LRRK2, ALG5, TSSK2, RBM38, VRK2, GEMIN2, CNOT7, GATA4, MAG, PLK5, PSMA4, TGFBR3, SGK3, NBEAL1, SATB1, POLR3F, MARK1, FLNA, NPR1, ITK, CXCL10, CEP350, ZNF354A,
BTRC, BUB1B, FMNL3, PICK1, PAFAH1B2, SYMPK, PLEKHG3, STX6, TRIM69, CCNA1, NAA15, SMARCAL1, LMCD1, STK38, MYF6, HIPK3, APOBEC1, IL21, FKBP4, ERI2, NFKBID, USP4, KIAA1755, ASH2L, RP1,
ATP6V0A2, GHSR, MOSPD1, SOCS4, DBNL, AP2S1, IGFBP2, SAMD14, USP10, CASP4, NSFL1C, PID1, PF4, BCL2, H1-6, CAMK2B, DAZAP1, CDKN2C, CSK, CSTF1, MOSPD3, PAX5, SIK1, PHF10, VTN,
TOP1MT, NEDD9, ABRA, SHOC2, H2AZ2, ITM2C, SOX15, NCOA3, STK24, RBFOX2, MAK, GNAS, BBS2, POP1, RNF41, WNK2, CLIP4, DYNC1LI1, TSSK4, POU1F1, FOXN3, SGO1, CKS1B, CDC14A, YY1,
EGFL8, FZD6, PXDN, MX1, LRCH3, SMAD6, CLCF1, STAR, SOX9, ACVR1, SPART, STAT4, NKX2-6, CD47, PIK3C3, NEK2, FBH1, KSR1, SHE, RSKR, LALBA, ALPK3, PLA2G1B, FGFR1, LMNA,
RAD21, HOXA5, PKD2, CDKN2B, S100A13, NASP, TERT, ATRIP, USP15, GTSE1, PRKCD, STAG1, MTMR3, PER3, NCOA6, COL4A1, TCERG1, DCLK1, PRPF3, CARD17P, HMGB1, CCNK, PRP4K, CHEK2, KANK1,
ERVK-10, GCLC, PRC1, PSMG2, ZNF318, PAX1, AKT2, ADAP2, WDFY4, CACNA1S, PTCH1, CD4, RPS3A, ZP4, KDM5C, CRP, UHRF1, UBE2E1, NUAK2, CLK2, RHEB, SRSF4, LRP8, ZMAT1, GNA13,
BBS7, CLASP2, SPAG9, HOXD8, UBXN8, HDAC3, MT-ND4, PCNA, NCOR2, DPM1, U2AF1L4, BLM, CTNNA2, ARK2C, DMTF1, MAP2K1, CUL1, CSNK1G1, IFI16, VAX1, ETNK2, SPO11, NPC1L1, AKT3, PLA2G2A,
CREB3L2, ACVR2A, TRIM28, TNFRSF14, PRKACB, SYCP3, CDK2, SRCAP, SASH3, SLC26A8, TOLLIP, PTK6, PRKCB, TMEM161A, ADAM12, ZAN, TOX3, ADRB3, AURKA, DIPK1A, DUT, CDC73, CASP1, IKBKB, AZU1,
LYN, RAD9B, DMAP1, EGFL7, LCP2, RFWD3, ASZ1, SPACA3, CD44, NOD1, ZBTB33, DAPK1, NEBL, PPARGC1A, ZNF675, INIP, IL18, CDX4, NSMCE2, TOX4, DDIAS, CDKL3, GDF6, SMG1, KHDC4,
SIK2, NLRC3, GJA10, PNRC2, FYN, CHTF18, TRIM54, VAV3, CAMK2D, CHUK, CERKL, PIGT, PKMYT1, CEP290, BCL10, TNFRSF6B, BRSK2, IL6ST, EIF2A, OOEP, HNF1A, SH3D19, SSB, TRPA1, PIM1,
DNMT1, TSG101, SEMA4C, PPM1G, SEPTIN2, SMARCA4, DDX20, ZCCHC14, STKLD1, PIGN, PEX5, CASP6, AXL, HLA-A, BDKRB2, APOA4, TTF2, UHRF2, PIK3C2A, SNUPN, NKX2-3, PBX3, TBC1D31, PDGFC, PABPC4,
SNRPG, EIF3E, MAP3K12, TNFRSF10B, ARL13B, EPB41L5, CEP192, CD9, TTLL10, FBXO4, MTPAP, BRCC3, RASSF1, VCP, PDS5B, MIB2, MTF2, PPT1, STAT5B, FKBPL, MAP1S, EMX2, TNFRSF21, PPP1R2, MAP3K11,
KIRREL3, JMY, DCLRE1B, AP2M1, PPP3CA, TLR1, LAG3, HHEX, NUDT12, RBM7, PLEKHB2, BRAF, MLLT3, EIF4A3, CSTF2T, RPS6KL1, SLAMF7, COPS3, LEMD3, HDAC1, NEURL1, MS4A1, APBA1, CYLD, ULBP1,
BCL3, NFAM1, LEF1, PIWIL2, CCNT2, STAB1, PCBP2, TAF1L, ZDHHC2, ETV6, VCPIP1, LGALS9, BOLL, ETS1, CCNB3, PDC, MYF5, FOXC1, EPO, NOTCH1, BRCA1, NCAM1, NKTR, TTC23, MASTL,
FUT8, TGFBR1, PRKACG, HSH2D, NEXN, PRKD3, AP2A1, CARD9, SUGT1, RELA, CWF19L2, STK32B, CLK1, PDLIM3, RSPRY1, HAND2, NKX2-5, AURKB, SIPA1, CELSR1, POLR2A, MBNL3, KSR2, RNF32, GRIN3A,
SOWAHC, LIMK1, IL23A, BDNF, R3HDM1, PPP1R9B, POU3F1, HCK, USP8, HSF2, HSPA5, S100A4, FANCI, GBX2, PDGFA, KNL1, LRPPRC, MC1R, SLAMF1, CACNA1F, CSNK2A2, LIN7C, PSIP1, GPS1, THAP5,
POT1, XRCC5, ADIPOQ, ZFYVE16, PHIP, B4GALNT3, MAU2, ZSCAN4, ABCD3, IL2RB, FOXK1, CD79A, PIK3C2G, LCN6, ERVK-6, SPG21, BLNK, PIN1, PEX13, TFG, F2RL1, CAPN7, UBR3, RHOC, CD55,
APP, KLC1, THBS4, MSH4, PTBP1, RNF43, ZC3HAV1L, ERI1, SART1, CD38, POP4, PTX3, EFNA5, NCK2, TIPARP, PSPN, CLASP1, ERBIN, MDM4, NGFR, DYRK1B, FAS, RNASEL, ARHGAP29, FRMD8,
AIMP1, RBM26, MDGA2, CRTAM, FGD2, TFF1, ITGAX, SASS6, TNF, EYA4, STRA8, EPHA10, POU3F4, CSNK1G2, SIX1, CSNK2A1, TIPRL, DAPK2, HOXA13, PTCD1, GJA1, AP1B1, RBMY1E, GPAA1, RALGAPA1,
CNOT8, DHRS2, MAP3K6, NRBP1, CSNK1D, CDK3, FNTA, PSMC3, HUWE1, CSDE1, EIF4G2, AGER, SNX25, DMTN, PAK3, HNRNPD, GAS2L1, UPF3B, CUL5, CDC40, CDC42, ABCE1, TGFBR2, HOXD3, ALX4,
ULBP2, HEG1, NOTCH2, ZNF148, CDKN3, PDCD1LG2, EEA1, ARID4B, LATS1, PBX1, ZWINT, DENND5A, POLQ, LCORL, RAD9A, CHERP, TAF11, DGCR8, STARD7, ZP2, LSM11, NR2F6, NUSAP1, RNPC3, S100A7,
NFATC3, SRSF12, OAZ3, ADAM15, ITGAM, PDLIM7, MSTN, CABLES1, PACSIN3, APPL1, PCGF2, RECQL, MYLK3, KITLG, FBXO31, HSPB8, CRY1, SLC24A1, PLAG1, ABCA1, PAN2, PRPF39, TBXT, TOM1L1, SFTPD,
VPS36, TBC1D15, SLIT3, TRIM63, CEP57, ITGA1, MCMDC2, CNOT6L, HSPA4, CCL2, LGALS12, PPP3CC, MECOM, PFN2, GARNL3, AIPL1, NRDC, CHRNA9, TXNIP, CAMK1, PPP1R13B, POLD3, RELB, UIMC1, USP28,
CXCL8, NEDD1, SCAP, INTS3, RNF2, MAP3K9, S1PR2, GCM2, LIMA1, R3HDM2, OBI1, TTC13, RAD51B, HDAC4, CAV1, MRE11, TNS1, STK33, TICAM1, IFIH1, WEE1, HTT, FASLG, PLEKHO2, SUGP2,
WNT1, TCAP, SCAF8, LIG3, KAT8, MAEL, TMSB10, SNTG2, FTH1, NLRP14, IL10RA, BAZ1B, GUCY2C, CARD11, OVOL1, MBNL1, RPS6, ACVR1B, USP9X, MBTD1, PCF11, CCNB1, SPINT1, TLR2, XRN2,
KLHL20, BIRC2, UBE2V1, HORMAD1, STK25, LTA, SH2D1B, DAZL, WNK3, TMX1, HDAC2, GPR3, THY1, TMOD1, CIITA, TRAF3IP2, TRAF3, UBE2N, SMAP1, RHOJ, H1-8, MACF1, DLL1, SCYL2, MAD2L1BP,
ELF3, CIDEB, OFD1, ISY1, DOCK9, STX2, RNF146, PSKH1, LEFTY2, YWHAZ, NOL3, DLGAP5, XIAP, NLRP1, SMAD7, RBM19, ANKRD11, RAD54B, PAX6, RELN, NKX3-1, PPP1CA, IQUB, PARP3, PLK4,
PARP4, DGKD, NKX2-2, C1GALT1C1, IFNG, IRS2, WNK4, LPAR6, LSM1, PSMD6, SMO, ARCN1, ERRFI1, CELF4, UBE2C, GDNF, ENG, GIT2, MSH2, CRNN, PSEN1, MCM3, STAT6, TNFRSF18, TRIM10,
CALCOCO2, CAT, FER, MAPK3, TARBP2, DYNC1H1, AGO1, TUBB1, CLTC, YBX3, THRA, MBD3, PTK2, FCHSD2, CALR, PROKR1, E2F4, USP17L2, RAD51C, PRAG1, SCYL1, RC3H1, CILK1, DOCK4, CST3,
ISL2, FANCF, RHOH, IRX4, HNRNPH1, LSM8, KATNB1, RCBTB2, LARP4, BIRC3, PLEKHF1, ITLN1, PKN2, MAVS, PLA2G4B, RNF11, PIK3C2B, PLRG1, YWHAG, TAF6, CER1, SPSB1, ROR1, SEL1L, STAT5A,
TENM4, STUB1, TRAF7, DOCK5, PACSIN1, GNAQ, STXBP4, PCDH12, UBE2A, USP34, DNM2, RBM48, HNRNPC, LHX6, NSMAF, CDK11A, KLF17, PDLIM5, MYSM1, ADAM21, KMT2A, GSK3B, ATP8B1, EFTUD2, ERBB3,
METTL18, E4F1, BABAM2, GADD45B, RPS6KC1, CDK5R1, ASF1A, WDR64, PGR, LHX4, DOT1L, IQCB1, RTKN2, TIA1, NOX3, UBE2B, SETX, RYK, GRB10, BCAR1, SMAD2, FBXL7, GTF2H1, HOXC6, DCP1A,
INPP5D, PSMD13, DCPS, MATK, FAM43B, APTX, VPS35L, ICAM1, ESCO1, SUN5, BLK, MLXIPL, SOX2, NOL8, TUB, FOXG1, GPX2, FERMT3, FYB1, PITX3, VEGFC, SPTBN2, TRAF1, GSPT1, ERCC3,
RIF1, FAN1, USP13, TNRC6B, PLD2, SEMA3C, STK39, ROS1, MAD2L2, PRRX1, RNF133, PTCRA, FMN2, UACA, NAE1, TP53BP2, PIGA, PHC3, ITSN1, SSU72, C2CD2, VMO1, RFC1, ARRDC3, UBE2Q2,
RBBP4, LHX9, CCDC141, DBF4, EIF2B4, DNAJC5, PIK3R3, CECR2, GEN1, PCSK9, ROCK1, EPS8, PSMD10, ERN1, FOXP3, CDC42BPA, IRF6, RBM41, TENT2, SIK3, BMP15, TAF9, ADCY3, REL, TBC1D5,
CD28, NHEJ1, CATSPER3, THAP1, MSH6, SP140L, COL18A1, LHX1, CDKN2A, MIOS, KIN, TBCK, DFFA, BANP, RADX, REV1, SMNDC1, UBE2D1, UBE3A, EGF, POLE2, PLEKHG4B, MPPE1, MAP4K1, IL12A,
PTBP2, MAPK7, CDK5R2, CASK, TIMP4, SRF, TOPORS, KRT9, PRKRA, LIN28B, FOXH1, ILK, RNPS1, HS6ST1, RHBDF1, C1QB, SRPX2, TTLL5, IFNW1, TAP1, NODAL, NTRK2, TTC31, BTG2, L3MBTL1,
BIRC6, TDRD1, KHDRBS1, LDLRAP1, NEMF, PKNOX1, LRRC27, ADGRL1, THOC2, RNF4, CACNB4, DCLRE1A, BOP1, STK4, TRPV4, FEN1, MUL1, CDK11B, NEK4, ERCC6, APPBP2, RAP1B, RAB3A, MYO16, DOK1,
PRKCQ, SH2D4A, P2RY8, WRNIP1, DOCK11, HOXC4, ABL2, AGAP4, CDH13, STRADB, SH2D4B, ACVRL1, EP300, WDR91, NELL1, SCYL3, TICAM2, NIM1K, TLK2, EPS8L2, FGD5, UBE2H, RAB27A, GABPA, GAPVD1,
ABI3, RECQL5, GDF2, RBM39, YES1, BRCA2, CENPF, RNF151, KRABD2, CIAPIN1, EPN2, LRRC17, NPHP3, BCORL1, CGRRF1, GUF1, INSRR, RPA2, RGS9BP, PPP3CB, SOX11, DCUN1D3, BRIP1, BRAT1, MRPS35,
THOC3, SMAD1, MAP4, RBMS1, HEMK1, PSMA1, H2AX, PLAGL2, MAGT1, RPL24, CD2BP2, NCR1, RALGAPA2, KLK14, HMG20A, CCND1, PTGES3, MAST2, CELF2, DNAJB11, PRUNE2, GPRASP1, DMC1, PLIN5, RNF6,
TIAM1, ECT2, RNF128, CLHC1, CD5, C2CD3, NR2F2, DCLK3, ADAM10, RFX7, MYD88, APBB2, APC, FES, NCBP2, DAB2, THPO, TNRC6C, NR6A1, MCM2, BCL11B, SAMD11, TBK1, CXCL9, POLM,
BCL2L13, MYRF, WNK1, MYO6, MKNK1, HMGA2, S100A14, RAD18, PAG1, UEVLD, MAPK15, DLX5, IL12B, SPINK5, TAF1, AIF1, DBR1, WDR19, POU6F1, PIM2, MAP3K14, GMNN, PRPF38B, TREML2, TNFRSF11A,
TXK, MIS18BP1, OSGIN2, PINK1, SACS, CHRNA10, ERVK-19, CD209, CDK4, OS9, SHPRH, SERBP1, BMS1, CCNA2, MKI67, EYA2, CALCRL, SMARCE1, ACP5, EPB42, HOXB13, HERPUD2, SOX10, CDH2, NOX4,
HNRNPA1, MAP4K4, TNR, PKN1, RNASET2, EIF2S1, SKAP1, DAZ1, SH3GL1, ARPC1A, RAD51D, DOK3, SMARCA5, ICMT, DOCK2, SIN3A, NSD3, SNX20, TP63, KLF6, DTX1, DYNLRB1, CLNK, ZNF346, PRKCG,
GSTP1, SOX17, GRAPL, TOB2, TBC1D1
